Organism: Homo sapiens
Source: Enrichr library WikiPathways 2016
Set type: genes taking part in a curated pathway
Resource: http://www.wikipathways.org/index.php/Download_Pathways

Genes (9):
- CETP (cholesteryl ester transfer protein)
- APOC3 (apolipoprotein C3)
- APOE (apolipoprotein E)
- LPL (lipoprotein lipase)
- APOB (apolipoprotein B)
- APOA1 (apolipoprotein A1)
- LCAT (lecithin-cholesterol acyltransferase)
- APOA2 (apolipoprotein A2)
- LDLR (low density lipoprotein receptor)

Set: Composition of Lipid Particles Homo sapiens WP3601
